# NAD-dependent protein lysine deacetylase activity

Organism: Aspergillus nidulans FGSC A4
Source: Gene Ontology annotations
Aspect: molecular function
Evidence codes: IEA electronic annotation

Catalysis of the reaction: N(6)-acetyl-L-lysyl-[protein] + NAD+ + H2O = L-lysyl-[protein] + 2''-O-acetyl-ADP-D-ribose + nicotinamide. This reaction transfers an acetyl group from a protein to NAD, producing nicotinamide.

Genes annotated directly: enables, IEA (4):
- AN10449
- AN11873
- AN1226
- AN7461

Further genes annotated to more specific terms (1):
- ANIA_01782 (SIR2 family NAD-dependent protein deacylase)

Identifier: GO:0034979
Synonyms: NAD(+)-dependent protein deacetylase
Parent terms: is a NAD-dependent protein lysine deacylase activity
Child terms with annotated genes: histone deacetylase activity, NAD-dependent (5)
